Organism: Mus musculus
Source: miEAA, miRWalk Pathways mature

microRNAs (17):
mmu-miR-301b-3p, mmu-miR-483-3p, mmu-miR-7b-5p, mmu-miR-181a-5p, mmu-miR-324-3p, mmu-miR-34b-5p, mmu-miR-223-3p, mmu-miR-26a-5p, mmu-miR-15a-5p, mmu-miR-362-5p, mmu-miR-19b-3p, mmu-miR-30e-5p, mmu-miR-24-3p, mmu-miR-9-5p, mmu-miR-149-5p, mmu-miR-541-5p, mmu-miR-25-3p

microRNA set: P00060 Ubiquitin proteasome pathway
